# MAD1 complex

Organism: Canis lupus familiaris
Source: Gene Ontology annotations
Aspect: cellular component
Evidence codes: IEA electronic annotation

A protein complex involved in the assembly of the mitotic checkpoint complex that in turn inhibits the anaphase promoting complex/cyclosome (APC/C).

Genes annotated directly (1):
- MAD1L1 (mitotic arrest deficient 1 like 1): part of, IEA

Identifier: GO:1990706
Synonyms: MAD1 homodimer
Parent terms: is a protein-containing complex
